Disease: Hermansky-Pudlak syndrome 8
Species: Danio rerio
Database: Alliance of Genome Resources disease annotations
Description: A Hermansky-Pudlak syndrome that has material basis in homozygous mutation in the BLOC1S3 gene on chromosome 19q13.
Identifier: DOID:0060546
Synonyms: BLOC1S3-related condition; HPS8
Parent terms: is a Hermansky-Pudlak syndrome
Evidence codes: IEA electronic annotation

Associated genes (1):
- bloc1s3 (biogenesis of lysosomal organelles complex 1 subunit 3): implicated via orthology, IEA based on BLOC1S3 (Hsa), Bloc1s3 (Mmu)
